piccolo-bassoon transport vesicle (GO:1990257)
Mus musculus, miEAA, GO Annotations indirect mature

microRNAs (26):
mmu-miR-466m-3p mmu-miR-297b-3p mmu-miR-5119 mmu-miR-329-3p mmu-miR-467g mmu-miR-466i-3p mmu-miR-24-3p mmu-miR-9-5p mmu-miR-144-3p mmu-miR-15a-5p mmu-miR-466f-3p mmu-miR-101b-3p mmu-miR-377-3p mmu-miR-1b-5p mmu-miR-466h-3p mmu-miR-342-3p mmu-miR-466c-3p mmu-miR-466b-3p mmu-miR-466d-3p mmu-miR-466o-3p mmu-miR-466p-3p mmu-miR-466a-3p mmu-miR-218-5p mmu-miR-101a-3p mmu-miR-466e-3p
mmu-miR-362-3p
